# single-organism organelle organization

Organism: Homo sapiens
Source: Harmonizome dataset GO Biological Process Annotations 2015
Set type: biological process

An organelle organization which involves only one organism. (Gene Ontology, GO_1902589)

Genes (1662):
ABL1, ABLIM1, ABLIM2, ABLIM3, ABR, ACAA2, ACBD5, ACD, ACIN1, ACTC1, ACTG1, ACTL6A, ACTR2, ACTR8, ADD1, ADD2, ADRA2A, AFG3L2, AGFG1, AHI1, AIFM1, AK7, AKAP8, ALKBH4, ALKBH7,
AMOT, ANAPC1, ANAPC10, ANAPC11, ANAPC13, ANAPC15, ANAPC16, ANAPC2, ANAPC4, ANAPC5, ANAPC7, ANK3, ANKFY1, ANKLE2, ANKRD1, ANLN, ANTXR1, APBB1, APC, APEX1, AQP1, ARF6, ARFIP2, ARHGAP26, ARHGDIB,
ARHGEF10, ARHGEF11, ARHGEF17, ARHGEF18, ARHGEF2, ARHGEF28, ARHGEF5, ARID1A, ARID2, ARID4A, ARID4B, ARL13B, ARL6, ARL8A, ARPC1A, ARPC5, ARPP19, ARRB1, ASH1L, ASH2L, ASPM, ASXL1, ATAD1, ATCAY, ATF2,
ATG12, ATG2A, ATG2B, ATG3, ATG4A, ATG4B, ATG4C, ATG4D, ATG5, ATG7, ATG9A, ATM, ATP2C1, ATP6V0D1, ATP6V1D, ATP8A2, ATXN3, ATXN3L, ATXN7, ATXN7L3, AUNIP, AURKA, AURKAIP1, AURKB, AURKC,
AXIN1, AXIN2, B9D1, B9D2, BAD, BAG6, BAK1, BAP1, BAX, BAZ1B, BAZ2A, BBIP1, BBOF1, BBS1, BBS10, BBS2, BBS4, BBS5, BBS7, BBS9, BCL2, BCL2L1, BCL2L11, BCL6, BCOR,
BCR, BET1, BFSP2, BHLHA15, BICD1, BICD2, BID, BIRC2, BIRC3, BIRC5, BIRC6, BIRC7, BIRC8, BLM, BLOC1S2, BMP10, BNIP1, BNIP3, BNIP3L, BOD1, BOD1L2, BORA, BRCA1, BRCA2, BRCC3,
BRD1, BRD4, BRD8, BRDT, BRK1, BRMS1, BRMS1L, BRPF1, BRPF3, BRSK1, BRSK2, BUB1, BUB1B, BUB3, C2CD3, C2CD4A, C2CD4B, C2CD5, CALR, CAMK2A, CAMSAP2, CAMSAP3, CAP1, CAPN10, CAPN3,
CAPN6, CAPZB, CARM1, CASQ1, CASQ2, CATIP, CAV2, CAV3, CAVIN3, CBX8, CC2D2A, CCDC28B, CCDC78, CCDC8, CCDC87, CCNA1, CCNA2, CCNB1, CCNB2, CCNF, CCNG1, CCNG2, CCNK, CCNO, CCP110,
CCSER2, CD2AP, CDC16, CDC20, CDC23, CDC25A, CDC25B, CDC25C, CDC26, CDC42, CDC42BPA, CDC42BPB, CDC42BPG, CDC42EP2, CDC6, CDC73, CDCA2, CDCA3, CDCA5, CDK1, CDK11A, CDK11B, CDK2, CDK3, CDK5,
CDK5RAP2, CDYL, CELSR2, CELSR3, CENPA, CENPC, CENPE, CENPF, CENPN, CENPT, CENPV, CENPW, CEP120, CEP126, CEP135, CEP152, CEP162, CEP164, CEP20, CEP250, CEP290, CEP350, CEP41, CEP43, CEP57,
CEP57L1, CEP63, CEP72, CEP83, CEP89, CERT1, CETN1, CETN2, CETN3, CFAP126, CFAP263, CFAP46, CFAP74, CFL1, CFL2, CFLAR, CGN, CHAMP1, CHCHD1, CHCHD3, CHCHD6, CHD3, CHD4, CHD5, CHEK1,
CHEK2, CHFR, CHMP1A, CHP1, CIB1, CILK1, CISD2, CIT, CKAP5, CKS2, CLASP1, CLASP2, CLIP1, CLN3, CLN8, CLOCK, CLTC, CLTCL1, CLUH, CNN1, CNN2, CNN3, CNOT12, CNP, CNTN2,
CNTROB, COPRS, COQ7, CORO1A, CORO1B, CORO1C, CORO2A, CORO2B, CORO6, COX18, CPA4, CPAP, CPEB1, CPLANE2, CREBBP, CRIPT, CRTC2, CRYAB, CSNK1A1, CSNK1D, CSRP3, CTBP1, CTC1, CTCFL, CTR9,
CTTN, CUL3, CUL4B, CUL7, CUL9, CXADR, CXCL1, CXXC1, CYTH2, DAAM1, DAAM2, DAG1, DAP3, DAZL, DCAF1, DCLRE1A, DCLRE1B, DCLRE1C, DCTN1, DCTN2, DCTN3, DCTN6, DDB1, DDB2, DDX11,
DDX4, DENR, DEUP1, DFFB, DIAPH3, DICER1, DIS3L2, DISC1, DKC1, DLC1, DLG1, DLG4, DMAP1, DMC1, DMRTC2, DMTN, DNA2, DNAAF1, DNAAF10, DNAAF11, DNAAF3, DNAI2, DNAJB6, DNM1L, DNMT3A,
DNMT3B, DOC2A, DOC2B, DOCK2, DOCK7, DOT1L, DPY30, DR1, DSN1, DSP, DST, DTNBP1, DTX3L, DVL1, DYNC1H1, DYNC1LI1, DYNC1LI2, DYNC2H1, DYNC2LI1, DYNLL1, DYNLT1, DYNLT3, DYSF, DZIP1, DZIP1L,
E2F4, E4F1, EEA1, EED, EHD2, EHMT1, EHMT2, EIF2D, ELAC2, ELK4, ELMO1, ELP3, ELP4, EML1, EML4, ENSA, ENY2, EP300, EP400, EPB41, EPB41L1, EPB41L2, EPB41L3, EPB41L4B, EPB41L5,
EPC1, EPS8, ERBIN, ERCC4, ERCC6L, ERN2, ESCO1, ESPL1, EYA1, EYA2, EYA3, EZH1, EZH2, EZR, F11R, FABP9, FAM161A, FANCD2, FARP2, FBF1, FBL, FBXL7, FBXO5, FBXO7, FBXO8,
FBXW5, FBXW7, FEN1, FER, FGD1, FGD2, FGD3, FGD4, FGD5, FGD6, FGF10, FGF13, FGF7, FHL3, FHOD3, FIGN, FIGNL1, FIS1, FLII, FLNA, FLNB, FMN2, FMNL1, FMNL2, FMNL3,
FNBP1L, FOXJ1, FRK, FSCN1, FSCN2, FSD1, FUNDC1, FUNDC2, FUZ, FZR1, GABARAP, GABARAPL1, GABARAPL2, GADD45A, GADD45GIP1, GAPDH, GAS2L3, GATB, GATC, GBF1, GCC2, GDAP1, GEM, GFAP, GFM1,
GFM2, GNAI3, GOLPH3, GOPC, GOSR2, GPER1, GPR65, GPSM2, GTF3C4, GYPA, H1-7, H2AC25, H2BC1, H3-4, HASPIN, HAT1, HAUS1, HAUS2, HAUS3, HAUS4, HAUS5, HAUS6, HAUS7, HAUS8, HCFC1,
HDAC1, HDAC10, HDAC11, HDAC2, HDAC3, HDAC4, HDAC5, HDAC6, HDAC7, HDAC8, HDAC9, HEBP2, HELLS, HEPACAM2, HGF, HIP1, HIP1R, HIPK4, HLCS, HMGA1, HMGA2, HMGB2, HOOK3, HOPX, HORMAD1,
HORMAD2, HRAS, HSF4, HSP90AA1, HSPA2, HSPA4, HTT, HUWE1, HYDIN, IARS2, IFT122, IFT140, IFT172, IFT20, IFT25, IFT38, IFT46, IFT54, IFT56, IFT57, IFT70A, IFT70B, IFT74, IFT80, IFT81,
IFT88, INA, INCENP, INF2, ING2, ING3, ING4, ING5, INO80, INPP5K, INSC, INSRR, INTS13, INTU, IQCB1, IQSEC1, IQSEC2, IQSEC3, IRAG2, IRF4, ITGB1, ITGB3BP, ITGB5, ITPKA, JADE1,
JADE2, JADE3, JAK2, JHY, JMJD6, JTB, JUP, KANSL1, KANSL2, KANSL3, KAT14, KAT2A, KAT2B, KAT5, KAT6A, KAT6B, KAT7, KAT8, KATNA1, KATNAL1, KATNAL2, KCTD13, KDM1A, KDM1B, KDM2A,
KDM2B, KDM3A, KDM4A, KDM4C, KDM4D, KDM5B, KDM5C, KDM5D, KDM6A, KDM6B, KDM7A, KDM8, KGD4, KIAA0586, KIF11, KIF14, KIF15, KIF18A, KIF18B, KIF19, KIF20A, KIF20B, KIF22, KIF24, KIF25,
KIF27, KIF2A, KIF2B, KIF2C, KIF3A, KIF3B, KIF5B, KIF9, KIFC1, KIT, KIZ, KLC1, KLHL1, KLHL13, KLHL17, KLHL21, KLHL22, KLHL41, KLHL42, KLHL9, KMT2A, KMT2B, KMT2C, KMT2D, KMT2E,
KMT5A, KMT5B, KMT5C, KNL1, KNSTRN, KNTC1, KRAS, KRT14, KRT16, KRT17, KRT18, KRT19, KRT20, KRT25, KRT3, KRT6C, KRT71, KRT74, KRT8, KRT9, LAMA5, LATS1, LATS2, LDB1, LDB3,
LEF1, LEO1, LETM1, LIG1, LIMCH1, LIMK1, LLGL1, LMLN, LMNA, LMOD1, LMOD2, LMOD3, LONP2, LOXL2, LPIN1, LRRCC1, LRRK2, LURAP1, LZTS2, MAD1L1, MAD2L1, MAD2L2, MAEL, MAP10, MAP1A,
MAP1B, MAP1LC3A, MAP1LC3B, MAP1LC3B2, MAP1LC3C, MAP1S, MAP2, MAP2K1, MAP3K1, MAP3K12, MAP3K19, MAP3K7, MAP4, MAP6, MAP6D1, MAP7, MAP7D1, MAP7D2, MAP7D3, MAP9, MAPRE1, MAPRE2, MAPRE3, MAPT, MARK2,
MARK4, MASTL, MBD3, MBIP, MCIDAS, MCMBP, MCRS1, MCTS1, MEAF6, MECP2, MED24, MEF2A, MEI1, MEI4, MEIOB, MEN1, MFF, MFN1, MFN2, MICALL2, MID1, MIEF1, MIEF2, MINK1, MIS12,
MIS18A, MIS18BP1, MISP, MKKS, MKLN1, MKS1, MLH1, MLH3, MNS1, MOAP1, MOB2, MON2, MORF4L1, MOS, MPLKIP, MRAS, MRE11, MRPL1, MRPL10, MRPL11, MRPL12, MRPL13, MRPL14, MRPL15, MRPL16,
MRPL17, MRPL18, MRPL19, MRPL2, MRPL20, MRPL21, MRPL22, MRPL23, MRPL24, MRPL27, MRPL28, MRPL3, MRPL30, MRPL32, MRPL33, MRPL34, MRPL35, MRPL36, MRPL37, MRPL38, MRPL39, MRPL4, MRPL40, MRPL41, MRPL42,
MRPL43, MRPL44, MRPL46, MRPL47, MRPL48, MRPL49, MRPL50, MRPL51, MRPL52, MRPL53, MRPL54, MRPL55, MRPL58, MRPL9, MRPS10, MRPS11, MRPS12, MRPS14, MRPS15, MRPS16, MRPS17, MRPS18A, MRPS18B, MRPS18C, MRPS21,
MRPS22, MRPS23, MRPS24, MRPS25, MRPS26, MRPS27, MRPS28, MRPS30, MRPS31, MRPS33, MRPS34, MRPS35, MRPS5, MRPS6, MRPS7, MRPS9, MRRF, MSH2, MSH3, MSH6, MSL1, MSL2, MSL3, MSTO1, MT3,
MTA2, MTCH2, MTCL1, MTERF1, MTERF4, MTFMT, MTHFR, MTIF2, MTIF3, MTM1, MTO1, MTRF1L, MTSS1, MYBL2, MYBPC3, MYH10, MYH11, MYH14, MYH3, MYH6, MYH9, MYL2, MYLK3, MYO18A, MYOD1,
MYOZ1, MYPN, MYSM1, NAA50, NAA60, NACC2, NAIF1, NAIP, NAV1, NBN, NCAPD2, NCAPD3, NCAPG, NCAPG2, NCAPH, NCAPH2, NCKAP1, NCKAP1L, NCOA1, NCOA2, NCOA3, NCOR1, NDC1, NDC80, NDE1,
NDEL1, NDUFA13, NDUFS6, NECTIN2, NEDD1, NEDD9, NEFH, NEFL, NEFM, NEK1, NEK11, NEK2, NEK3, NEK4, NEK6, NEK7, NEK9, NEURL1, NEURL2, NF1, NF2, NFE2, NHERF1, NIN, NIPBL,
NISCH, NKD2, NKX2-5, NLRC4, NME5, NOA1, NOLC1, NPHP1, NPHP4, NPHS2, NPM1, NRAS, NSD1, NSD2, NSD3, NSL1, NSMCE2, NSUN2, NTMT1, NUAK2, NUBPL, NUDC, NUF2, NUMA1, NUP37,
NUP43, NUSAP1, OBSCN, OBSL1, OCRL, OFD1, OGA, OGT, OIP5, OMA1, ONECUT1, ONECUT2, OPA1, OPA3, OPHN1, P3H4, PACSIN2, PADI2, PADI4, PAF1, PAFAH1B1, PAK1, PANK2, PARD3, PARP1,
PARP3, PARVA, PARVB, PARVG, PAX6, PAXIP1, PBK, PBRM1, PCGF1, PCGF2, PCM1, PCNA, PCNT, PDCD10, PDGFA, PDGFB, PDGFRA, PDGFRB, PDLIM7, PDPK1, PDS5A, PDS5B, PER1, PER2, PEX1,
PEX10, PEX12, PEX14, PEX16, PEX19, PEX2, PEX26, PEX3, PEX5, PEX5L, PEX6, PEX7, PFDN1, PFN1, PFN2, PFN3, PHACTR1, PHACTR4, PHB1, PHC1, PHF13, PHF2, PHF20, PHF8, PICALM,
PID1, PIF1, PIK3R4, PIM3, PIMREG, PINK1, PINX1, PIP5K1A, PIP5K1C, PKD2, PKHD1, PKMYT1, PKN1, PKP1, PKP2, PLA2G3, PLD6, PLEK, PLEK2, PLK1, PLK2, PLK3, PLK4, PLK5, PMAIP1,
PNPT1, POC1B, POGZ, POLA1, POLA2, POLD1, POLD2, POLD3, POLD4, POLDIP2, POLE, POLE2, POLE3, POLE4, POLRMT, POT1, PPARGC1B, PPIF, PPM1F, PPP1R12A, PPP2R2D, PPP2R3C, PPP5C, PRDM14, PRDM2,
PRDM5, PRDM6, PRDM7, PRDM8, PRDM9, PRIM1, PRIM2, PRKAA1, PRKAA2, PRKAR1A, PRKCA, PRKCB, PRKCI, PRKCZ, PRKDC, PRKG1, PRKN, PRM1, PRM2, PRMT1, PRMT2, PRMT3, PRMT5, PRMT6, PRMT7,
PRMT8, PROX1, PRPH, PSMD13, PSME4, PSRC1, PTCD3, PTEN, PTGES3, PTK2, PTK2B, PTK6, PTK7, PTPA, PTPN1, PTRH1, PTTG1, PYGO1, PYGO2, QRSL1, RAB11A, RAB13, RAB17, RAB1A, RAB20,
RAB23, RAB34, RAB39A, RAB3A, RAB7A, RAB8A, RAB8B, RAB9A, RAB9B, RAC1, RAC3, RACGAP1, RAD21, RAD50, RAD51C, RAD51D, RAF1, RAG1, RALA, RAN, RANBP10, RANBP9, RAP1GDS1, RAP2A, RARS2,
RB1, RBBP5, RBBP8, RBSN, RCC1, RCC2, RCOR1, REC8, RECQL5, REEP3, REEP4, REST, RFC1, RFC2, RFC3, RFC4, RFC5, RFLNB, RFX3, RFX4, RGS14, RHOA, RHOG, RHOJ, RHOQ,
RHOT1, RHOT2, RHOU, RICTOR, RING1, RIOX1, RND3, RNF168, RNF19A, RNF2, RNF20, RNF40, RNF8, ROCK1, ROCK2, RP1, RPA1, RPA2, RPA3, RPGR, RPGRIP1L, RPH3A, RPH3AL, RPS3, RPS6,
RPS6KA4, RPS6KA5, RSPH1, RSPH4A, RSPH9, RTEL1, RTF1, RTL10, RUVBL1, RUVBL2, RYBP, S100A9, S1PR1, SACK1D, SALL1, SAMD9L, SAMM50, SAP130, SASS6, SATB1, SCLT1, SDAD1, SDCBP, SEC22A, SEC22C,
SEC23IP, SEH1L, SEPTIN2, SEPTIN7, SET, SETD1A, SETD1B, SETD2, SETD3, SETD7, SETDB1, SETDB2, SETMAR, SFPQ, SGF29, SGO1, SGO2, SH2B2, SHANK1, SHANK3, SHC1, SHH, SHROOM3, SHROOM4, SIN3A,
SIN3B, SIPA1L1, SIRT1, SIRT2, SIRT3, SIRT6, SIRT7, SIX4, SKA1, SKA2, SKA3, SKIC8, SKP1, SLAIN2, SLC25A33, SLC2A8, SLC4A5, SLC9A1, SLIRP, SMARCA4, SMARCAD1, SMARCB1, SMARCC1, SMARCC2, SMARCD1,
SMARCD2, SMARCD3, SMARCE1, SMC1A, SMC1B, SMC2, SMC3, SMC4, SMC5, SMC6, SMG6, SMYD1, SMYD2, SMYD3, SNAP23, SNAP25, SNAP29, SNAP47, SNAPIN, SNCA, SNX10, SNX18, SNX3, SNX33, SNX9,
SOD1, SON, SORBS1, SP100, SPACA1, SPAG16, SPAG4, SPAG5, SPAST, SPATA18, SPATA22, SPC24, SPC25, SPDL1, SPECC1L, SPEF2, SPI1, SPICE1, SPIRE1, SPIRE2, SPO11, SPRY1, SPRY2, SPTBN4, SPTBN5,
SQSTM1, SRC, SRCAP, SRF, SRGAP2, SRGAP2C, SRMS, SRPK1, SS18, SSBP1, SSH1, SSH2, SSX2IP, STAG1, STAG2, STAG3, STARD9, STIL, STK36, STMN1, STMN3, STMN4, STMND1, STN1, STOML2,
STRA13, STRA8, STRIP1, STX10, STX11, STX12, STX16, STX17, STX19, STX1A, STX1B, STX2, STX3, STX4, STX5, STX6, STX7, STX8, STXBP1, SUDS3, SUGT1, SUN1, SUN2, SUN3, SUN5,
SUPT16H, SUPT3H, SUPT7L, SUPV3L1, SUV39H1, SUV39H2, SUZ12, SYCE1, SYCE1L, SYCE2, SYCE3, SYCP1, SYCP2, SYCP3, SYDE1, SYNE1, SYNE2, SYNE3, SYNJ2BP, SYNM, SYP, SYT1, SYT10, SYT11, SYT12,
SYT13, SYT14, SYT16, SYT17, SYT2, SYT3, SYT4, SYT5, SYT6, SYT7, SYT8, SYT9, SYTL1, SYTL2, SYTL3, SYTL4, SYTL5, TACC1, TACC2, TACC3, TADA1, TADA2A, TADA3, TAF1, TAF10,
TAF1L, TAF5, TAF5L, TAF6L, TAF9, TAFAZZIN, TAOK2, TBC1D20, TBCE, TBL1X, TBL1XR1, TBL1Y, TBPL1, TC2N, TCAP, TCF3, TCF7L2, TCTN2, TDRD5, TECPR1, TEFM, TENT4A, TENT4B, TEP1, TERB1,
TERF1, TERF2, TERF2IP, TERT, TESK2, TET2, TET3, TEX11, TEX12, TEX14, TEX15, TFAM, TFB2M, THEM4, TIMELESS, TIMM10, TIMM22, TIMM50, TIMM9, TINF2, TIPIN, TLN1, TLN2, TMED10, TMEM107,
TMEM138, TMEM17, TMEM216, TMEM231, TMEM237, TMEM67, TMF1, TMOD1, TMOD2, TMOD3, TMOD4, TNFAIP1, TNIK, TNKS, TNNT2, TNP1, TNXB, TOMM22, TOP2A, TOP2B, TOPORS, TOR1A, TP53, TPGS1, TPM1,
TPPP, TPPP3, TPR, TPX2, TRAPPC8, TRDN, TRIM16, TRIM37, TRIOBP, TRIP10, TRIP13, TRMT10C, TRMT61B, TRPM7, TRPV4, TRRAP, TSFM, TSNARE1, TSSK6, TTBK2, TTC17, TTC28, TTC8, TTK, TTL,
TTLL1, TTLL3, TTLL5, TTLL6, TTN, TTYH1, TUBA1B, TUBB, TUBB1, TUBB3, TUBB4B, TUBE1, TUBG1, TUBG2, TUBGCP2, TUBGCP3, TUBGCP4, TUBGCP5, TUBGCP6, TUFM, TWNK, TXNDC8, TXNL4A, TXNL4B, UBE2A,
UBE2B, UBE2E1, UBE2I, UBE2N, UBE2U, UBR2, UHRF1, UIMC1, ULK4, UNC13A, USO1, USP15, USP16, USP21, USP22, USP3, USP30, USP33, USP37, USP44, USP49, USP51, USP7, USP9X, UTY,
UXT, VAMP1, VAMP2, VAMP3, VAMP4, VAMP5, VAMP7, VAMP8, VANGL2, VAPA, VAPB, VAV3, VCPIP1, VIM, VPS41, VPS4A, VPS4B, VPS54, VRK1, VTI1A, VTI1B, WAC, WAPL, WASF2, WASL,
WDHD1, WDPCP, WDR19, WDR35, WDR45, WDR45B, WDR5, WDR82, WEE1, WEE2, WIPI1, WIPI2, WRN, XIAP, XIRP1, XIRP2, XRCC5, XRCC6, YEATS2, YEATS4, YKT6, ZC3HC1, ZDHHC15, ZFAND6, ZMYND10,
ZNF207, ZNF335, ZNF830, ZNRD2, ZPBP, ZPBP2, ZPR1, ZSCAN4, ZW10, ZWILCH, ZWINT, ZYX

Link: http://amigo.geneontology.org/amigo/term/GO:1902589
